proventriculus
Drosophila melanogaster, FlyBase phenotype annotations (phenotypic class, or the anatomical structure affected)

Bulb-shaped organ at the junction of the foregut and midgut that regulates the passage of food into the midgut. The proventriculus folds back on itself to produce three epithelial layers: internally the posterior region of the esophagus, an intermediate (recurrent) layer, derived from the ectodermal foregut and the midgut, and an external anterior projection of the endodermal midgut, which grows over the esophageal region. The inner two layers form the gastric valve (cardial valve) while the outer layer is defined as the wall of the proventriculus. The cuticle that lines the inner wall is thicker than other regions in the cardia, and it forms several longitudinal folds, causing the esophageal lumen to appear irregular in cross section. Between the intermediate and outer wall is the cardia lumen, which opens posteriorly into the lumen of the midgut. The anterior region secretes the peritrophic membrane into the cardia lumen. The epithelium is surrounded by a thin tunic of striated muscle fibers.

Identifier: FBbt:00005752
Synonyms: cardia
Parent terms: is a multi-tissue structure; is a gut section
Child terms with annotated genes: embryonic/larval proventriculus (26); adult proventriculus (9); peritrophic membrane (3); embryonic proventriculus (15); proventriculus inner layer (2); proventriculus outer layer (2)

Genes whose perturbation gives this phenotype (1):
- dve (defective proventriculus): dve<E181> PMID:21376808

Further genes annotated to more specific terms (47):
- Stat92E (Signal-transducer and activator of transcription protein at 92E)
- drm (drumstick)
- PGRP-LC (Peptidoglycan recognition protein LC)
- woc (without children)
- barr (barren)
- rhea (rhea)
- Mmp2 (Matrix metalloproteinase 2)
- br (broad)
- dpp (decapentaplegic)
- lin (lines)
- l(1)air6 (lethal aberrant immune response 6)
- wg (wingless)
- fkh (fork head)
- chic (chickadee)
- nej (nejire)
- PGRP-LE (Peptidoglycan recognition protein LE)
- Diap1 (Death-associated inhibitor of apoptosis 1)
- if (inflated)
- Su(H) (Suppressor of Hairless)
- puc (puckered)
- zip (zipper)
- crb (crumbs)
- fand (fandango)
- mys (myospheroid)
- Col4a1 (Collagen type IV alpha 1)
- Inx2 (Innexin 2)
- wal (walrus)
- drd (drop dead)
- fng (fringe)
- LanA (Laminin A)
- shot (short stop)
- hop (hopscotch)
- Rok (Rho kinase)
- Ser (Serrate)
- sqh (spaghetti squash)
- N (Notch)
- PGRP-LB (Peptidoglycan recognition protein LB)
- pn (prune)
- bowl (brother of odd with entrails limited)
- Hand (hand)
- arm (armadillo)
- dome (domeless)
- Cdc42 (Cell division cycle 42)
- hh (hedgehog)
- upd1 (unpaired 1)
- Delta (delta)
- dic (dicephalic)
